# HP_ABNORMAL_B_CELL_SUBSET_DISTRIBUTION

Organism: Homo sapiens
Source: MSigDB 2026.2.Hs, Human Phenotype Ontology

Abnormal B cell subset distribution. Abnormal increase or decrease of any B cell subpopulation, measured as percentage of total CD19+ or CD20+ B cells in the blood, compared to a reference range for a given sex and age-group. []

Members (41):
IL21, IL6R, CD19, POMP, PTCRA, IRF1, PIK3R1, RASGRP1, PLCG2, REL, LCP2, ELF4, HYOU1, SOCS1, MAN2B2, IRF4, BACH2, IL27RA, IKBKB, SEC61A1, SP110, PRKCD, FNIP1, ICOS, CTPS1,
ICOSLG, TET2, IKZF2, KMT2D, TOM1, RC3H1, ITPR3, POLD3, CTNNBL1, LRBA, IRF2BP2, ARHGEF1, CD40LG, MAP3K14, KDM6A, PIK3CD

Exact source: HP:0025539
